# Dimethylglycine Dehydrogenase Deficiency

Organism: Rattus norvegicus
Source: SMPDB, Enrichment Map gene sets
Note: members projected from human orthologs

Genes (21):
Aldh2 Psph Sds Gnmt Gamt Dld Sardh Psat1 Shmt1 Sars1 Gatm Phgdh Gars1 Agxt Gcat Amt Srr Dmgdh Maoa Cth Shmt2

Identifier: SMP0000242
